secretion
Bos taurus, Gene Ontology annotations

The controlled release of a substance by a cell or a tissue.

Identifier: GO:0046903
Parent terms: is a transport
Child terms with annotated genes: peptide secretion (26); body fluid secretion (20); canalicular bile acid transport (1); icosanoid secretion (23); secretion by cell (190); secretion by tissue (14); acid secretion (8); surfactant secretion (2)
Aspect: biological process
Evidence codes: IBA biological aspect of ancestor; IEA electronic annotation

Genes annotated directly (2):
- FBLN5 (fibulin 5): involved in, IEA
- UNC13D (unc-13 homolog D): involved in, IBA

Further genes annotated to more specific terms (238):
A0A3Q1MEQ5, A0AAF6YHR7, ABCA1, ABCA12, ABCB11, ACE, ADAM17, ADCYAP1, AGR2, AGT, ANO1, ARL8B, BLOC1S6, CADPS, CADPS2, CASP6, CAVIN1, CCL3, CCL5, CCL8, CDK16, CEL, CHGA, CHRM1, CHRM3,
CHRM5, CLNK, CORO1A, CPLX1, CPLX2, CPLX3, CPLX4, CRLF1, CSN2, CSN3, DRD2, DRD3, DRD4, EDN1, EDNRB, EQTN, ERP29, EXOC1, EXOC2, EXOC3, EXOC3L1, EXOC3L2, EXOC3L4, EXOC4, EXOC5,
EXOC6, EXOC7, EXOC8, FAM3B, FCER1G, FGF10, FGF7, FGG, FKBP1B, FOXB1, FSHB, FSHR, G3MYK6, GH1, GHRH, GJA1, GNAI1, GNAQ, GPLD1, GPR15LG, GRP, GSDMD, HNF1A, HNF1B, HRH2,
HTR4, INHBA, INS, KCNK1, KCNMA1, KCNQ1, KIT, LEP, LIN7A, LIN7B, LIN7C, LOC112442293, LOC112443175, LOC112443425, LOC507201, LOC521383, LOC613966, LOC615045, LOC786363, MAFA, MIA3, MON1A, MTTP, MYH10, MYH9,
NAGPA, NFKBIZ, NHERF1, NIBAN2, NKD2, NKG7, NLRP5, NOS2, NR4A3, OC90, OTOF, OXTR, PARK7, PCSK6, PDZD11, PLA2G12B, PLA2G1B, PLA2G2C, PLA2G2D3, PLA2G2D4, PLA2G2E, PLA2G2F, PLA2G3, PLA2G5, PLEK,
PPFIA3, PPP3CB, PRF1, PRICKLE1, PRKACA, PRL, PROCA1, PTPRN, RAB11A, RAB11B, RAB11FIP2, RAB11FIP5, RAB13, RAB15, RAB1A, RAB25, RAB26, RAB27B, RAB31, RAB3A, RAB3B, RAB3C, RAB40B, RAB44, RAB8A,
RAB8B, RCN3, RIMS1, RIMS2, RIMS3, RIMS4, RPH3A, RPH3AL, S100A12, S100A13, SACM1L, SCAMP2, SCAMP3, SCAMP4, SCAMP5, SCIN, SCN11A, SCRN1, SDF4, SEL1L, SELENOT, SLC18A2, SLC22A16, SLC26A7, SLC30A8,
SLC44A4, SLC4A9, SLC51A, SLC51B, SNAP23, SNAP25, SNAP29, SNAP47, SNAPIN, SNCA, SNCG, SNX19, SRC, STAT5A, STAT5B, STX11, STX17, STX19, STX1A, STX1B, STX3, STX4, STXBP1, STXBP2, STXBP3,
STXBP5L, SV2A, SVBP, SYCN, SYK, SYN1, SYN2, SYN3, SYNGR2, SYNGR3, SYNGR4, SYT1, SYT7, SYT8, SYTL1, SYTL2, SYTL3, SYTL5, TANGO2, TANGO6, TMED10, TMEM167A, TMEM63A, TMEM63B, TMEM79,
TNFAIP2, TRAF3IP2, TRAPPC11, TSPAN18, TVP23C, UNC13C, VAMP2, VAMP7, VAMP8, VIP, WASHC1, WASHC3, WNK4
